Tissue expression cluster 29: Lymphoid tissue & Bone marrow - Innate immune response
Homo sapiens, Human Protein Atlas

Genes (127):
SH2B3, RASGRP4, FGR, PDCL, FCAR, CD58, DDX21, ATG7, PPP2R5A, IFIH1, MCEMP1, SUN2, HK3, RSAD2, CD300E, FPR1, PTPRE, GGTA1, SAMSN1, CGAS, UGCG, GPR183, NCF2, ALOX5AP, AGFG1,
E2F3, CYRIB, GPR84, IGHD2-2, LCP2, CRLF2, RIPK2, PTGS2, NMI, PTAFR, C16orf54, CLEC4E, APOBEC3A, TLR2, GNPTAB, SKIL, C3AR1, TUBB1, TREM1, CCL3, JDP2, TPP1, OTULINL, GZMB, CHIT1,
PSTPIP1, NDOR1, PARP8, CD300LB, CD300C, TYROBP, SP100, NFAM1, ARRB2, NLRP12, CEACAM21, CMPK2, IER5, MCL1, FFAR2, GZMH, RHOG, ICAM3, NAMPT, DUSP6, RIN3, ENSG00000260861, ADAM8, CNEP1R1, HRH2,
TNFRSF10C, CYBB, CFP, PHACTR1, IGHD3-3, ATG16L2, SPI1, MYSM1, PSTPIP2, HCST, IFIT3, CCL4, SLC20A1, NCF4, PANK2, CHST11, ZNF267, FMNL1, SMIM35, ITGB2, IGHD3-16, THEMIS2, TLR1, IRAK3, CD33,
NRROS, OAS3, TASL, FGFBP2, MCTP1, LAPTM5, C5AR1, RASSF1, MNDA, CLEC7A, RNF149, ANXA3, LRRC8C, IFI44L, ALDH3B1, H3C10, RUNX3, FCER1G, BIN2, TLR4, C11orf21, CCL4L2, IL1B, IFI44, SIRPB1,
ENSG00000269711, BAZ1A
